TG(18:3(6Z,9Z,12Z)/22:1(13Z)/20:4(5Z,8Z,11Z,14Z))
Homo sapiens, Harmonizome dataset HMDB Metabolites of Enzymes

Link: http://www.hmdb.ca/metabolites/HMDB53030
Set type: metabolite
Association: protein-metabolite associations by manual literature curation
Measurement: association by literature curation

Genes (34):
SLC27A1, LIPF, CPT1A, LIPC, CPT2, PLB1, PNLIPRP1, CPT1B, PNLIPRP2, CES1, APOC3, PNLIP, DGAT2, PNPLA3, LIPG, CEL, LIPA, APOE, CETP, LIPE, LPL, MGLL, APOB, MOGAT3, MOGAT2,
CD36, P4HB, DGAT1, APOA4, APOA1, APOA5, MTTP, MOGAT1, PNPLA4
